Organism: Homo sapiens
Source: Enrichr library MAGMA Drugs and Diseases
Set type: genes mapped to variants associated with a trait
Resource: https://github.com/nybell/drugsets/tree/main/DATA/GENESETS

Genes (28):
- ABCG2 (ATP binding cassette subfamily G member 2 (JR blood group))
- ACAT1 (acetyl-CoA acetyltransferase 1)
- ALOX5 (arachidonate 5-lipoxygenase)
- CD83 (CD83 molecule)
- CHUK (component of inhibitor of nuclear factor kappa B kinase complex)
- CYP1A2 (cytochrome P450 family 1 subfamily A member 2)
- CYP2C9 (cytochrome P450 family 2 subfamily C member 9)
- CYP2D6 (cytochrome P450 family 2 subfamily D member 6 (gene/pseudogene))
- CYP3A4 (cytochrome P450 family 3 subfamily A member 4)
- DHFR (dihydrofolate reductase)
- G6PD (glucose-6-phosphate dehydrogenase)
- HIF1A (hypoxia inducible factor 1 subunit alpha)
- HLA-B (major histocompatibility complex, class I, B)
- HPGD (15-hydroxyprostaglandin dehydrogenase)
- IKBKB (inhibitor of nuclear factor kappa B kinase subunit beta)
- MAPT (microtubule associated protein tau)
- MTHFR (methylenetetrahydrofolate reductase)
- NFKB2 (nuclear factor kappa B subunit 2)
- NT5E (5'-nucleotidase ecto)
- PLA2G1B (phospholipase A2 group IB)
- PPARG (peroxisome proliferator activated receptor gamma)
- PTGS1 (prostaglandin-endoperoxide synthase 1)
- PTGS2 (prostaglandin-endoperoxide synthase 2)
- SLC46A1 (solute carrier family 46 member 1)
- SLC7A11 (solute carrier family 7 member 11)
- TBXAS1 (thromboxane A synthase 1)
- TYMP (thymidine phosphorylase)
- TYMS (thymidylate synthetase)

Set: Sulfasalazine
